Organism: Homo sapiens
Source: Enrichr library Rare Diseases GeneRIF Gene Lists
Set type: genes associated with a disease
Resource: https://www.ncbi.nlm.nih.gov/gene/about-generif

Genes (36):
ACKR3, ANGPT1, ANGPT2, ANGPT4, AQP1, ARNT, AURKA, BRK1, CA9, CBX5, CDH1, CLU, CXCR4, EGFR, EPAS1, HIF1A, IDH1, IGFBP3, INHA, ITGA2B, LGALS3, MAP2, MIR200A, MME, MMP1,
MMP3, PAX2, PAX8, PLAGL1, PTPRC, RWDD3, SULT1A1, TBXT, VEGFA, VHL, VTN

Gene list: Hemangioblastoma
